Transcription factor: MXD1 (MAX dimerization protein 1)
Species: Homo sapiens
Database: ChEA3 tissue library, fibroblast
Content: genes co-expressed with the factor in samples of this tissue

Co-expressed genes (299):
ERN1, CCL3, CPEB4, IL6, NCOA7, AFF4, BHLHE40, SLFN5, NR1D1, MYH13, TREM1, ATF3, CDR1, PNRC1, HIVEP1, CCL3L3, ZC3H12C, IL1A, PPP1R15A, FNDC3B, SUSD6, PAPPA, SPSB1, IFIT2, HIVEP2,
ZDBF2, IFIT3, WARS1, RAPH1, BCL6, HCAR2, RIGI, ATXN7, MED13, DDIT3, VCAN, HERC5, OASL, CCL8, IFIH1, IFNB1, AKAP11, ZSWIM6, GBP4, MSC, PDLIM3, PLEK, RIPK1, CSRNP1, MSH4,
AC009303.3, RAB44, GABRR2, CCL4L2, SPIRE1, NCOA3, GEM, PTPRB, RP3-329A5.1, CXCL1, MID2, CCL2, RP3-359N14.1, PTP4A1, GAREM1, TLR9, CSGALNACT2, RP3-521E19.3, IER3, ITPR1, MEF2C, CD274, INHBA, TRIB3, AHR,
RNF19B, MYCT1, MICAL2, EIF2AK3, GFPT1, CCSER2, NR4A2, FNIP2, PARP8, ABCA1, GADD45A, ENTPD7, TP53BP2, DYRK3, NAMPT, CXCL2, RORA, ITGAM, CCL4, ASH1L, CAMSAP2, VIP, NCR3, GLIS3, C11orf96,
CXCL11, TDO2, NOTCH2NLA, ERRFI1, SERINC1, PMAIP1, KDM6B, GBP1, IDO1, TSPYL2, TGFB2, NEURL3, MEF2A, OTUD1, PTPRE, CSF3, MMP12, SMOX, CTD-3193K9.1, OAS2, DDN, CCL3L1, APBB2, GUCY1A2, FCGR1A,
SAMSN1, CPE, ARCN1, PKMP3, KCTD16, IRF1, DNAJB9, ITPRIP, PANX1, CDH13, MIA3, CX3CR1, LNPEP, SHOC2, HHIP, YPEL2, ZC3HAV1, IL17F, PARP14, ARHGAP5, PDE10A, IFRD1, CH507-42P11.8, EPC2, SYNE1,
ATP10D, KLF9, NR4A3, TNFRSF10B, CREBRF, BTG1, SESN2, JMY, NUTM2B, DMD, ISG20, CH507-9B2.1, PCNX1, ACBD3, KDM7A, NCR3LG1, PNPLA8, BHLHE41, RC3H2, SOCS1, PLCL1, TET2, CSRNP2, TNFAIP3, SINHCAFP3,
PRICKLE2, C20orf202, CCL18, C5orf46, BATF2, DUOX2, ZPR1, PTGS2, LMO2, SH3GLB1, OSGIN2, IL24, MAX, CDKN2B, ACOD1, SPOCK1, GDF15, TNFSF10, VPS37A, KIAA0040, RNF103, RP11-472B18.1, EPSTI1, BRAF, OR5S1P,
LTA, GOLGB1, CXCL10, SASH3, VEGFA, ELF1, IFIT1, XAF1, HLA-B, HIPK1, HIPK3, CHST11, SEMA6D, LATS1, ZCCHC2, CDCP1, ZFPM2, PALM2AKAP2, SIK1, BMPR2, TLR4, CDKN1A, RP11-310A13.2, CTB-152G17.5, RALGAPA1,
IKZF1, MRC1, CFH, EDNRA, SEL1L, JUN, ITGA1, HLA-F, MAP3K2, VN1R110P, DDX60, ITGAV, ELK4, UBD, RASD1, LCP1, HSPA5, NFKBIZ, PIK3R3, ABTB2, USP38, RC3H1, IL1RN, ALLC, IFNL1,
IFI44, GATA6, ARHGEF12, GATAD2B, IL1B, HLA-A, KMT2A, SMCR8, WASL, IGLV9-49, CD53, AGPS-DT, MAML2, ZBTB21, ITGA2, FCGR3A, NLRP9, YTHDF3, DICER1, LTF, CEP170, ST3GAL1, LIMS1, PICALM, CMPK2,
ANGPTL4, MTRNR2L10, SIK3, LIF, VCPIP1, PDE4D, RUSC2, PEAK1, RALGAPB, ZFHX3, RB1, KDM3A, PDE3A, ENPEP, VGLL4, SERPINA9, CCL20, MEF2D, IFI44L, HERC6, PLXDC2, AC007677.2, FRS2, TMEM131
